# Kc_cell

Organism: Homo sapiens
Source: Enrichr library Jensen TISSUES
Set type: genes or proteins expressed in a tissue or cell type
Resource: http://tissues.jensenlab.org/

Genes (10):
CIAPIN1, CRYL1, GTF2F2, IDE, MCM10, MMS19, ORC5, PAPLN, PSMB2, RFC1
